GO term: splicing factor binding
Species: Rattus norvegicus
Database: Gene Ontology annotations
Description: Binding to a protein involved in the process of removing sections of the primary RNA transcript to form the mature form of the RNA.
Identifier: GO:1990935
Parent terms: is a protein binding
Aspect: molecular function
Evidence codes: IEA electronic annotation; IPI physical interaction; ISO sequence orthology; ISS sequence or structural similarity

Genes annotated directly (8):
- Clns1a (chloride nucleotide-sensitive channel 1A): enables, ISO
- Dyrk1a (dual specificity tyrosine phosphorylation regulated kinase 1A): enables, IPI with Srsf7 (part of regulation of alternative mRNA splicing, via spliceosome) PMID:21215488
- Rbm14 (RNA binding motif protein 14): enables, IEA; ISO
- Rbm20 (RNA binding motif protein 20): enables, ISS; IEA; ISO
- Sf3b1 (splicing factor 3b, subunit 1): enables, IEA; ISO
- Sf3b4 (splicing factor 3B subunit 4): enables, ISS; ISO
- Sf3b5 (splicing factor 3b, subunit 5): enables, IEA; ISO
- Uhmk1 (U2AF homology motif kinase 1): enables, IPI with RGD:1346641 PMID:18588901
